(R)-INDOPROFEN
Homo sapiens, Probes & Drugs

Targets (8):
- CYP2C19 (cytochrome P450 family 2 subfamily C member 19): biochemical pActivity 5.0
- CYP2D6 (cytochrome P450 family 2 subfamily D member 6 (gene/pseudogene)): biochemical pActivity 5.1
- KMT2A (lysine methyltransferase 2A): biochemical pActivity 4.8
- LMNA (lamin A/C): biochemical pActivity 6.9
- MEN1 (menin 1): biochemical pActivity 4.8
- RORC (RAR related orphan receptor C): biochemical pActivity 5.82
- SMN1 (survival of motor neuron 1, telomeric): biochemical pActivity 5.9
- TP53 (tumor protein p53): biochemical pActivity 5.15
